microRNA set: positive regulation of hypersensitivity (GO:0002885)
Species: Homo sapiens
Database: miEAA, GO Annotations indirect mature

microRNAs (4):
hsa-let-7a-5p, hsa-miR-199a-5p, hsa-miR-21-5p, hsa-miR-335-5p
